Set: intracellular pH reduction (GO:0051452)
Species: Caenorhabditis elegans
Database: WormEnrichr library GO Biological Process GeneRIF Predicted zscore
Set type: genes predicted for the term from their co-expression with genes already linked to it

Genes (200):
aat-3, ace-2, acy-3, adah-1, adm-2, ampd-1, atgp-1, bam-2, bar-1, blmp-1, C03A3.2, C14A4.12, C18B12.4, C24A8.6, C26D10.4, C32F10.4, C34F6.10, C44H9.5, camt-1, ccch-1, cdf-1, cest-17, clc-8, cpna-1, crim-1,
cst-2, daf-19, daf-4, deb-1, dep-1, dlk-1, dnbp-1, dre-1, drh-2, eef-1A.2, egal-1, egl-10, egl-15, egl-44, egl-8, enpl-1, eps-8, esyt-2, exc-5, exc-7, F07H5.5, F10G8.8, F14B8.5, F20D6.11, F28C1.3,
F32B5.6, F32D1.3, F35B3.7, F43B10.1, F46G10.2, F47G3.1, F54D1.6, F59E12.16, F59E12.6, fbxa-10, fbxl-1, fbxl-3, fdgt-1, fln-2, frm-2, frm-4, frm-7, gap-1, gei-1, gly-6, gon-2, haf-7, hda-4, hgap-2, hif-1,
hir-1, hlb-1, ifb-2, ikb-1, inx-10, inx-12, inx-13, inx-5, itx-1, jac-1, jph-1, K02A6.3, K03A11.5, K05F1.6, kcc-2, klp-3, klp-4, let-756, lfe-2, lin-14, lin-17, lin-2, lin-59, lpr-2, M02E1.1,
mab-31, mak-2, maph-1.1, mfsc-1, mgl-2, miz-1, mlk-1, mnk-1, mop-25.1, mrp-1, mrp-2, myrf-1, myrf-2, ncam-1, ncr-1, ncx-2, nhl-1, nhr-120, nhr-126, nhr-14, nhr-144, nhr-182, nhr-208, nhr-21, nhr-4,
nhr-45, nhr-49, nhr-5, nhx-4, nipi-4, nog-1, pan-1, par-1, plc-2, ppm-2, prk-1, prmn-1, pry-1, ptp-1, R03H10.2, R05G6.10, R07E3.1, rgl-1, rig-6, rsf-1, rskn-2, sem-4, set-18, shn-1, slc-25A37,
sma-9, snf-1, soc-2, spv-1, srr-4, sup-37, syx-2, T01D3.3, T01E8.1, T04B8.5, T13H5.1, T14B1.1, T19D12.2, T28B11.1, tag-123, tag-151, tax-6, tbc-14, tmem-24, toca-1, tpa-1, tps-1, ttyh-1, tub-2, uig-1,
unc-14, unc-36, unc-53, unc-82, unc-83, unk-1, vab-19, vhp-1, wdr-23, wdr-62, Y15E3A.4, Y42G9A.3, Y43F8C.3, Y47G6A.5, Y70G10A.3, Y71G10AR.4, ZC190.4, ZC443.3, zfh-2, zfp-1, ZK1290.13, zoo-1, ztf-17, ztf-27, ztf-7
